ZNF579 (zinc finger protein 579)
Homo sapiens, ChEA3 tissue library, retina

Content: genes co-expressed with the factor in samples of this tissue

Co-expressed genes (300):
ZNF628 JOSD2 SH3GL1 SLC10A3 LMF2 TIMM13 BCKDK DDA1 AKT1S1 GGN EMD POLR2E SNAPC2 BCAR1 SYDE1 MED15 ZNF524 RFX1 CPTP KIAA2013 COMT MBD3 PRKCSH YIPF2 SLC39A13
AP2S1 RAB5C HOMER3 TM9SF1 SIRT6 DNASE1L1 SLC35B2 MBOAT7 FAM174C NACC1 GIPC1 SHISA4 SCAF1 RAVER1 MIEN1 AGPAT2 UNC45A TSPAN4 MAP1S ZBTB45 SDF4 B3GNT9 CCDC61 TSPO SMPD1
CD81 ZNF668 RFXANK ARHGDIA BRI3 RAB34 SURF4 SF3A2 MPG CHST14 ICAM3 PTPA ABHD17A TMEM115 TRAF7 MARVELD1 TMUB1 MVB12A CA5BP1 RAB1B BORCS8-MEF2B SLC38A12 NCLN PIGQ TMEM256-PLSCR3
FDX2 UNC93B1 LRP10 TMED9 ARPC4 TMEM250 GFUS CMC4 NME4 SORBS3 RITA1 MRPL12 LMAN2 C1QTNF12 AC112497.1 HDAC10 PPARD INF2 TADA3 MAP2K2 ZNF837 SIX5 BCAP31 RNPEPL1 XKR8
TOR4A PIGT RNF26 RBM42 CCDC102A COASY CDC42EP1 C11orf68 STX4 ZNF865 SCARF2 SPATC1L GNB2 ELOVL1 HSPBP1 ZNF575 RRBP1 CENPB PLPPR2 MAP3K11 ORAI3 CAPN1 IKBKG HPS1 CHPF2
PGLS CYB5R3 CASTOR1 DGKQ CTB-50L17.10 LAMTOR1 FZD2 MGAT4B B9D2 GBA1 FURIN RPLP1 SLC12A4 NACC2 FBXW5 SRM XYLT2 KIF1C DAP UBTD1 ERCC2 RELA AP2A1 SLC67A1 SEPTIN9
TTYH3 SLC25A39 SLC35C1 SLC35E4 TRADD TGFB1 POFUT2 NAGS CDPF1 TRIP6 TMEM102 FBXL9P SCYL1 TNFRSF1A DAPK3 SLC38A10 ZYX ISOC2 CANT1 TMED1 DOLK TMEM121 MYDGF FAM234A PRR22
COPZ2 SLC25A1 BABAM1 BCAT2 HSPB1 SELENOO LRFN3 SLC33A2 FAH DDOST SHKBP1 YIF1B PSMB10 POLDIP2 SPHK2 MAP2K7 MVP PPP6R1 TMEM129 C19orf47 POLR2L VPS9D1 SLC52A2 SNX17 ADRM1
PRR12 DCTD RNH1 SIGMAR1 INPPL1 GALK1 NCKAP5L ABCC1 RPS6KA4 CRAT NUCB1 LYPLA2 CIB1 CD151 CNN2 ZNF580 COPE SKI RPL28 TNS3 CHERP HSF1 SETD1A ANXA11 TMEM161A
RAB32 VKORC1 LSM10 GIT1 GLIS2 TUBGCP2 P3H3 PIK3R2 PPDPF TRABD RABAC1 TMEM214 PTPN23 RHBDF1 ZNF205 TMEM187 PGAP6 LOXL1 SCAMP4 NR1H2 ZBTB42 TALDO1 TRMT2A CREB3 NECTIN2
ADAT3 PSMB8 RAB43 MOGS PCYT2 FAAP20 UROS PTTG1IP CORO1B STRN4 GPAA1 TAX1BP3 NEK6 NCOR2 MRPL28 NUDT18 CTSD SERPINH1 MAN2B2 HLA-C SCRN2 NELFB SZRD1 BCL9L ZNF503
TBC1D22A MED16 TMEM184B CUEDC2 TPRA1 AP5B1 TST JMJD8 R3HDM4 GALNT10 CCDC106 MTX1 HGS AC018755.16 GAMT MLLT1 ATG2A SLC2A4RG ABHD16B B3GALT6 KDELR2 MSRB1 RAD23A DNAJC30 SLC39A3
